Brompheniramine H1-Antihistamine Action
Homo sapiens, PathWhiz, Enrichment Map gene sets

Identifier: PW058500

Genes (8):
ITPR1, GNG2, PLCB1, GNAQ, PRKCB, GNB1, NFKB1, HRH1
